# MP:0000042 abnormal organ of Corti morphology

Organism: Mus musculus
Source: Enrichr library MGI Mammalian Phenotype 2017
Set type: genes associated with a phenotype

Genes (41):
- CMAHP
- Psap (prosaposin)
- Lama2 (laminin, alpha 2)
- Col11a1 (collagen, type XI, alpha 1)
- Espn (espin)
- Fgf20 (fibroblast growth factor 20)
- Fzd4 (frizzled class receptor 4)
- Fgfr1 (fibroblast growth factor receptor 1)
- Thrb (thyroid hormone receptor beta)
- Sec24b (SEC24 homolog B, COPII coat complex component)
- Ror2 (receptor tyrosine kinase-like orphan receptor 2)
- Atp2b2 (ATPase, Ca++ transporting, plasma membrane 2)
- Cldn9 (claudin 9)
- Ildr1 (immunoglobulin-like domain containing receptor 1)
- Pou4f3 (POU domain, class 4, transcription factor 3)
- Gbx2 (gastrulation brain homeobox 2)
- Scrib (scribbled planar cell polarity)
- Slc26a4 (solute carrier family 26, member 4)
- Casp3 (caspase 3)
- Ptpn11 (protein tyrosine phosphatase, non-receptor type 11)
- Pcdh15 (protocadherin 15)
- Pax2 (paired box 2)
- Naglu (alpha-N-acetylglucosaminidase (Sanfilippo disease IIIB))
- Cys1 (cystin 1)
- Fgfr3 (fibroblast growth factor receptor 3)
- Cdh23 (cadherin related 23 (otocadherin))
- Slc12a2 (solute carrier family 12, member 2)
- Spry2 (sprouty RTK signaling antagonist 2)
- Pax8 (paired box 8)
- Tshr (thyroid stimulating hormone receptor)
- Cdkn1b (cyclin dependent kinase inhibitor 1B)
- Acan (aggrecan)
- Tmprss3 (transmembrane protease, serine 3)
- Marveld2 (MARVEL (membrane-associating) domain containing 2)
- Vangl2 (VANGL planar cell polarity 2)
- Jag1 (jagged 1)
- Hoxb2 (homeobox B2)
- Slc44a2 (solute carrier family 44, member 2)
- Myo15a (myosin XVA)
- Myo7a (myosin VIIA)
- Bmp4 (bone morphogenetic protein 4)
